Transcription factor: RXRB (retinoid X receptor beta)
Species: Homo sapiens
Database: ChEA3 tissue library, upper GI
Content: genes co-expressed with the factor in samples of this tissue

Co-expressed genes (300):
ZSWIM5, RP6-159A1.2, RP11-364B14.3, ANKRD26P3, KCNA3, CATSPERQ, RP11-766F14.2, UBE3AP2, GAPDHP64, ACTL6B, LRRC14, RP11-366L18.1, SLC10A4, SNRPGP15, RP11-163O19.16, RP6-218J18.2, TTC9B, RP11-133K1.1, RILP, WEE1, TMEM255A, AACSP1, MLC1, PCDHA1, GAD1,
EXOC3, PCDHA12, PRH1-PRR4, RIMS3, IAPP, TSTD2, PARD6A, RNF20, SERP2, CH17-260O16.1, TMSB10, XKR4, ATPAF2, MPP3, ASTN1, FAM131B, WDCP, SYT1, PRTG, RP11-680E19.1, ANKRD53, PRSS36, EPS15L1, AGPAT4, KAT5,
ARHGEF2, MAPKAPK3, LGALS14, CUL7, AC090286.2, DMRTC2, CAMKV, ZDHHC11B, MUC12, MON1B, CHEK2P2, PNMA1, PLCB1, OSBP, DUS3L, GSAP, SUCNR1, ARMCX5, APC2, PLD2, RP11-730A19.5, TRIM22, BMF, RBM17P3, NRBF2P4,
COL22A1, STARD3, CDIPT, RPS10P16, TRAV39, CEP170, C1QTNF4, RBFOX2, POT1, PIK3CD, MAPK8IP3, CCDC3, TMEM8B, GUCY1A2, L1CAM, NFKBIZ, SYT7, CFI, CD9, IRF7, RPL23AP19, IFIT5, ZNF627, CYP51A1P3, RFX4,
CDH24, CEP97, PPP2CA, ADAM10, CASQ1, CFAP20, APBB1, ACAD9, OTUD6B, MON1A, ZBTB38, ENO2, TCEAL7, EEF1B2P7, SLC29A1, ZNF641, RIT2, SH2D1B, C12orf76, RPS12P28, RTN3, GRB10, PCYT1A, DOC2B, HDAC5,
TMEM41A, EPB41, HPS5, RHOXF2B, RPL12P6, APOC1P1, TMEM9B, RP11-762H8.2, PSMC1P5, ABHD8, RPL12P26, USP19, ENC1, CFL1P5, UBE2E1, ZNF329, TMEM43, CNTN6, AC254788.1, CGREF1, GOSR2, AC002398.9, MYADML, CYP7A1, RCE1,
JHY, ARRDC3, RP11-473O4.1, SLC6A2, BRSK1, EEF1A1P24, GORASP1, UTP14A, CNTNAP1, SLC25A39P1, METTL1, MTND5P29, ADM, CCNJ, BGLAP, LOXL4, SERP1, USP31, PRRG1, UBBP5, MTCYBP19, FMNL2, SSBP3, RNF6, KLHDC7B,
SEMA4B, ZNF547, NOP56P1, DOK4, RP11-417L14.1, MS4A4A, UCHL1, CHRNA3, HSFX2, CRACD, NFE2L2, RP11-1042B17.2, TEAD3, SART3, RPL12P23, RP11-34P1.2, RPL31P57, RPL12P16, CSGALNACT1, MTMR9LP, NMNAT2, HSH2D, GVQW1, PAMR1, DIABLO,
VPS50, GET3, CTD-2616J11.11, REPIN1, VPS29, PLRG1, GRB2, GTF2I, DCBLD1, GLULP5, AQR, RAB31, DDX5, TCEAL5, AP000797.2, SIGLEC7, IL15RA, ELOA3BP, RP11-2H8.4, TXK, TBL1XR1, NDUFB4P1, PPARD, CALB1, MROH7-TTC4,
SOX9, NPTXR, MYL12BP2, NXT1P1, FITM2, NAPA, FKBP15, TBX3, CTD-3066C23.1, RPL9P31, TBC1D3P2, EEF1A1P36, RPL34P1, RUSC1, DDX43, LAIR1, LTK, LRGUK, RPA4, FRG1KP, KCNQ5, DAZAP2, FRG1GP, GCM2, PACRGL,
ATP6V1G2, SYMPK, NGRN, DDO, RP11-77K12.7, SPPL3, ERCC6L, SNRPN, YWHAZP6, FZD10, TMEM81, SAMSN1, NKIRAS1, AC017080.1, EPHB6, AIDA, GNS, NFU1, PPP1R15B, SRSF5, MARCKS, PMF1-BGLAP, TRAP1, CHRNB4, SCARB2,
TRAM1L1, PIP4K2B, PFKFB4, MEF2A, ZC3H12A, MPDZ, SEC61A2, ADAMTS9, GIMAP1, EXD3, CTA-253N17.1, SERINC1, CTD-3138B18.4, MAP2K4P1, ETF1, DYNC1LI2, PRR4, HMGB1P35, HACD4, RPL10P14, ZC3HAV1L, GTF2A1, POSTN, RP11-159H22.1, TST
